renal artery obstruction
Caenorhabditis elegans, Alliance of Genome Resources disease annotations

Narrowing or occlusion of the RENAL ARTERY or arteries. It is due usually to ATHEROSCLEROSIS; FIBROMUSCULAR DYSPLASIA; THROMBOSIS; EMBOLISM, or external pressure. The reduced renal perfusion can lead to renovascular hypertension (HYPERTENSION, RENOVASCULAR).

Identifier: DOID:2972
Synonyms: Renal Artery Obstructions; Renal Artery Stenoses; Renal Artery Stenosis
Parent terms: is a renal artery disease; is a kidney disease; is a Arterial Occlusive Diseases
Evidence codes: IEA electronic annotation

Associated genes (2):
- sod-5 (Superoxide dismutase): marker via orthology, IEA based on Sod1 (Rno)
- sod-1 (Superoxide dismutase): marker via orthology, IEA based on Sod1 (Rno)
